microRNA: hsa-miR-381
Species: Homo sapiens
Database: miRecords validated targets

Validated targets (1):
- LRRC4 (leucine rich repeat containing 4): PMID 21435336
